SNORA24 (Homo sapiens): relations recorded in curated interaction databases

SNORA24 interacts with NHP2 (BioGRID) [PMID 33852194].